Organism: Homo sapiens
Source: Harmonizome dataset HPO Gene-Disease Associations
Set type: phenotype
Association: gene-phenotype associations by mapping disease genes to disease phenotypes
Measurement: association by data aggregation

Genes (8):
- ADAMTS10 (ADAM metallopeptidase with thrombospondin type 1 motif 10)
- AKT1 (AKT serine/threonine kinase 1)
- CLCN5 (Cl-/H+ antiporter 5)
- CYP27B1 (cytochrome P450 family 27 subfamily B member 1)
- CYP2R1 (cytochrome P450 family 2 subfamily R member 1)
- FBN1 (fibrillin 1)
- SLC34A3 (solute carrier family 34 member 3)
- VDR (vitamin D receptor)

Gene list: thin bony cortex
Abnormal thinning of the cortical region of bones. (Human Phenotype Ontology, HP_0002753)
Link: http://compbio.charite.de/hpoweb/showterm?id=HP:0002753
